Organism: Homo sapiens
Source: Probes & Drugs

Targets (4):
- BCL2 (BCL2 apoptosis regulator): biochemical pActivity 6.82
- BCL2A1 (BCL2 related protein A1): biochemical pActivity 6.26
- BCL2L1 (BCL2 like 1): biochemical pActivity 6.1
- MCL1 (MCL1 apoptosis regulator, BCL2 family member): biochemical pActivity 6.52

Compound: PD146439
